Organism: Danio rerio
Source: FishEnrichr library KEGG 2019
Set type: genes taking part in a curated pathway

Genes (203):
acap1, acap2a, acap3a, acap3b, ap2a1, ap2b1, ap2m1a, ap2m1b, ap2s1, arap1a, arap2, arf2a, arf2b, arf3a, arf3b, arfgef1, arfgef2, arpc5la, arpc5lb, arr3a, arr3b, arrb2a, arrb2b, asap1a, asap1b,
asap2a, asap2b, bin1b, capza1a, capza1b, capzb, cbl, cblb, cblc, ccr2, cdc42l, cdc42l2, chmp2ba, chmp2bb, chmp3, chmp4c, chmp6a, chmp6b, chmp7, clint1a, clta, cltb, cltca, cltcb, cxcr2,
cxcr4a, cxcr4b, cyth1a, cyth1b, cyth3a, cyth3b, cyth4a, cyth4b, dab2, dnajc6, dnm2a, dnm2b, eea1, egfra, ehd3, ehd4, epn1b, epn3a, epn3b, eps15, eps15l1a, folr, gbf1, git1, git2a,
git2b, grk1a, grk1b, grk3, grk4, grk5, grk5l, grk6, hrasa, hrasb, hsc70, hsp70.1, hsp70.3, hspa8, igf1ra, igf1rb, igf2r, il2rb, il2rga, il2rgb, iqsec3b, ist1, itcha, itchb, kif5ba,
kif5bb, mhc1uea, mhc1uxa2, mvb12a, mvb12ba, mvb12bb, nedd4l, pard3ab, pard6a, pard6b, pard6ga, pard6gb, pdcd6ip, pip5k1aa, pip5k1ab, pip5kl1, pld1a, pld1b, prkci, prkcz, psda, rab11ba, rab11bb, rab11fip2, rab11fip3,
rab11fip4a, rab11fip4b, rab11fip5a, rab22a, rab4a, rab5aa, rab5ab, rab5b, rab5c, rab7a, rab7b, rab8a, rabep1, rbsn, rhoaa, rhoab, rhoac, rhocb, rnf41l, rtbdn, rufy1, sh3gl1a, sh3gl1b, sh3gl2a, sh3gl2b,
sh3gl3a, sh3gl3b, sh3glb1a, sh3glb1b, sh3glb2a, sh3glb2b, sh3kbp1, si:ch211-168k14.2, smad3a, smurf1, smurf2, snf8, snx12, snx1a, snx1b, snx2, snx3, snx4, snx5, snx6, sparta, spg21, src, stam, stam2,
stambpa, stambpb, tfr1a, tgfbr1a, tgfbr1b, tgfbr2b, traf6, tsg101a, unm_sa1614, usp8, vps26a, vps26b, vps37a, vps37ba, vps37bb, vps37c, vps4a, vps4b, wasa, wasb, washc1, washc2c, wasla, waslb, zfyve16,
zfyve27, zfyve9a, zgc:100918

Gene list: Endocytosis
